# response to reactive oxygen species

Organism: Homo sapiens
Source: Harmonizome dataset GO Biological Process Annotations 2015
Set type: biological process

Any process that results in a change in state or activity of a cell or an organism (in terms of movement, secretion, enzyme production, gene expression, etc.) as a result of a reactive oxygen species stimulus. Reactive oxygen species include singlet oxygen, superoxide, and oxygen free radicals. (Gene Ontology, GO_0000302)

Genes (151):
P4HB, PKD2, PPP2CB, JUN, BTK, PRDX6, AQP1, LCN2, PCGF2, AKR1C3, GPX1, GNAO1, S100A7, ADAM9, FXN, PDGFRB, STAT1, GPX2, PLEKHA1, ZNF580, SOD2, GSR, SCGB1A1, GPX8, PTK2B,
BCL2, TXNIP, PARP1, FOSL1, TNFAIP3, ATP7A, ADPRS, APTX, PDCD10, FKBP1B, SIRT1, SFTPC, EZH2, KCNC2, BAD, SRC, CYP1B1, KLF4, KDM6B, NET1, PXN, SDC1, HYAL2, PTPRK, THBS1,
MMP3, DPEP1, APOD, CRYAB, HDAC6, PPARGC1B, HBB, KLF2, CCS, ZNF277, EGLN1, GPX7, GLRX2, PTPRN, ATOX1, BNIP3, UCP2, MB, OSER1, PRDX2, RHOB, CYCS, PARK7, TACR1, ERCC6,
PDK2, SOD3, IL18BP, PRDX3, CYP2E1, AREG, EDN1, AXL, ETS1, NR4A3, CDK2, TXN, LCK, APEX1, PRDX5, NGF, HMOX1, SPHK1, CYP11A1, CAT, SOD1, AQP8, ROMO1, CRYGD, STK26,
OLR1, BAK1, HP, NFE2L2, MPV17, IL6, ERO1A, STK25, MAP3K5, GSTP1, PRDX1, RELA, UCP3, FABP1, CCL19, MAPK8, FER, GPX3, TRPC6, ARG1, TXNRD2, DUSP1, MT3, TXNRD1, PPIF,
ECT2, PLK3, FOXO1, ANXA1, STAT6, TRAF2, CCR7, KPNA4, TRPA1, AGAP3, ADA, CDK1, STAR, PAX2, STK24, MDM2, HYAL1, PRKAA1, LIG1, TXN2, TPM1, SETX, APOE, MAPK7, FOS,
COL1A1

Link: http://amigo.geneontology.org/amigo/term/GO:0000302
